cellular response to menadione (GO:0036245)
Homo sapiens, miEAA, GO Annotations indirect mature

microRNAs (60):
hsa-miR-1227-3p, hsa-miR-125b-5p, hsa-miR-1275, hsa-miR-1304-3p, hsa-miR-1827, hsa-miR-18a-3p, hsa-miR-1910-3p, hsa-miR-193b-3p, hsa-miR-2467-3p, hsa-miR-3136-5p, hsa-miR-3174, hsa-miR-34b-3p, hsa-miR-3612, hsa-miR-3614-5p, hsa-miR-377-5p, hsa-miR-4252, hsa-miR-4257, hsa-miR-4439, hsa-miR-4446-3p, hsa-miR-4447, hsa-miR-4472, hsa-miR-4492, hsa-miR-4498, hsa-miR-4525, hsa-miR-455-3p,
hsa-miR-4665-5p, hsa-miR-4695-5p, hsa-miR-4723-5p, hsa-miR-4785, hsa-miR-4795-5p, hsa-miR-5001-5p, hsa-miR-5009-5p, hsa-miR-5010-5p, hsa-miR-5186, hsa-miR-550b-2-5p, hsa-miR-5580-5p, hsa-miR-5698, hsa-miR-6086, hsa-miR-6090, hsa-miR-6132, hsa-miR-625-5p, hsa-miR-6499-3p, hsa-miR-650, hsa-miR-6500-3p, hsa-miR-6511a-5p, hsa-miR-6516-5p, hsa-miR-653-3p, hsa-miR-665, hsa-miR-6756-5p, hsa-miR-6766-5p,
hsa-miR-6823-5p, hsa-miR-6836-5p, hsa-miR-6840-3p, hsa-miR-6870-5p, hsa-miR-7111-5p, hsa-miR-762, hsa-miR-8058, hsa-miR-92a-2-5p, hsa-miR-937-5p, hsa-miR-943
